Organism: Homo sapiens
Source: KEA3, ARCHS4.coexp library
Content: genes co-expressed with the kinase across public RNA-seq samples

Co-expressed genes (300):
ARRDC3, SUB1, ZNF512, ZNF292, SMARCE1, SLC35F1, PAICSP6, FABP5P15, MORF4L1, AZIN1, PTBP2, MAGEL2, FNBP1L, UBE2V2, CREB1, TCF4, PKIA, WDR48, REEP1, LANCL1, FEZ1, TSC22D1, CSRNP3, ZFP69B, DPYSL5,
TTC3, TRAPPC6B, ACVR2A, PAFAH1B3, SSBP2, PAIP2, TRIM2, JPT1, PGM2L1, MEAF6, RSPRY1, ZNF254, CD200, RTN3, NFIA, CBX5, TMEM35A, HECTD2, SOX6, RUNX1T1, ELOVL4, PJA1, MKRN3, LAMTOR3, SKP1,
NOL4, BNIP3L, ADGRB3, RTN1, ZNF879, LCORL, TRO, MARCKS, RFX7, ZNF606, NEXMIF, ELAVL2, ZNF529, EXOC5, SCN3A, TAGLN3, NRXN3, DLX6, ETNK1, SMARCAD1, ST8SIA2, VDAC3, ZNF737, GDAP1, NBEA,
UFM1, ZNF566, GUSBP4, SLITRK1, NUDT21, KLHL7, OGT, ZNF518B, ZNF714, NOVA1, ZNF451, ZNF644, UBA6, ZNF433, LYSMD1, KIDINS220, EPHA5, FAM110B, NXPH1, HSPA13, CGGBP1, NOL4L, MLLT11, ASXL3, ARX,
DLX5, APC, TMSB15A, MAGED4, ANAPC13, KLHL13, PGAP1, PNMA1, PIK3R3, SP4, CALM2, WNK3, WSB1, H3-3B, PHB1P19, GNG2, GAD1, ACTR3C, ANKRD13C, DLX2, INO80D, DDX5, ITFG1, PDZRN4, TP53BP1,
BCLAF1, JAKMIP2, SERINC1, ACTL6B, ZFP82, KLHL8, RO60, KIFAP3, LNPK, RBBP4, KBTBD6, BEX2, ZFP1, BEX1, THNSL1, NAP1L3, HSDL1, ATAT1, DPYSL2, TIA1, PPIP5K2, HNRNPH2, ZNF711, HSF2, CCDC90B,
STMN1, HDAC2, NREP, SUGT1, ST6GAL2, STAU2, ATXN7L3B, PJA2, SRP9, ADD2, MAPK8, ACTR6, VSTM2A, HLTF, TPGS2, GRIA1, HDHD2, DCK, MRFAP1L1, CCSER1, ZNF260, MAGED4B, CCDC82, RBFOX2, MOB4,
WDR45BP1, RUFY2, TUBB3, TCEAL7, USP49, VMA21, SYT14, NDUFA5, TUBA1A, RAB18, CEP170, USP11, GSTA4, YWHAQ, PFN2, MACROH2A2, CAND1, ATAD1, PCDHB2, KIAA1586, ANKRD46, NECAP1, ATP6V1A, ZNF770, WASF1,
MATR3, WDR47, CDK5R1, GPR12, ZNF620, PDS5B, MRPS18CP6, INA, ZDHHC17, MORF4L2, ZC2HC1A, GRIA4, LBR, TULP4, SOX4, BTD, SOX11, HMGCS1, ZNF626, VPS35, SOD1P3, AKAP7, PAK5, ROBO2, SNX4,
CXADR, MTMR6, BBS10, FXYD6, CEP57L1, FAM117B, BLCAP, SLC16A14, DCX, PRPF39, MAP2, TUBB2BP1, KLHL9, ZNF25, LCOR, RANBP6, VTA1, PAK3, TAF7, CLASP2, TUBB2B, CRKL, RBM18, SPAST, SLC32A1,
TMEM14A, ZNF300, MAGED1, RNF2, ATF2, PAFAH1B2, GABRA2, FZD3, TMEM209, ZNF84, DLX1, HMGN1, ZNF708, VBP1, CSNK1A1, GABARAPL2, PTPRO, NUDT3, GET1, RUFY3, ZNF91, SKA2, XPR1, MAPK10, EIF4G2,
SBNO1, PGBD1, MAGEH1, MAP1B, SCOC, BEX4, CRMP1, FUBP1, PREPL, MORN4, TCF12, PDE1A, STX7, AASDHPPT, MARCHF6, BTF3L4, ZNF138, EPHA3, MN1, DCTN4, ELAVL4, TERF2IP, LIN7C, TUBB2A, LYSMD3

Kinase: PDIK1L (PDLIM1 interacting kinase 1 like)
